Organism: Drosophila melanogaster
Source: FlyBase phenotype annotations (phenotypic class, or the anatomical structure affected)

Genes whose perturbation gives this phenotype (4):
- Galphaq (G protein alpha subunit q): Gαq<1> PMID:20797863
- norpA (no receptor potential A): norpA<P24> PMID:20797863
- slo (slowpoke): slo<f05915> PMID:20797863
- TrpA1 (Transient receptor potential cation channel A1): TrpA1<1> PMID:20797863

Further genes annotated to more specific terms (39):
D, Wnt5, Snmp1, fru, CaMKI, drpr, rn, Dscam1, Fili, mam, acj6, Orco, ham, ATP8B, PRL-1, Osi8, Sema1a, lace, lush, Or83c, drl, Ance-3, Ir8a, pros, CG42260,
psidin, ppk23, nub, Fa2h, Toll-6, mir-279, NPFR, Galphas, kug, Ggamma30A, Spt-I, pdm3, Or47b, Or42a

Phenotype: adult antennal lobe receptor neuron
Sensory neuron of the antenna that detects a stimulus via one or more receptors and projects to the antennal lobe (Schlegel et al., 2021). This includes antennal olfactory, thermosensory and hygrosensory neurons (Schlegel et al., 2021).
Identifier: FBbt:00051494
Synonyms: ALRN
Parent terms: is a adult antennal sensory neuron
Child terms with annotated genes: neuron of aristal sensillum (1); adult antennal olfactory receptor neuron (35); bilateral antennal lobe receptor neuron (32); unilateral antennal lobe receptor neuron (7)
